# pyrimidine-containing compound biosynthetic process

Organism: Gallus gallus
Source: Gene Ontology annotations
Aspect: biological process
Evidence codes: IEA electronic annotation

The chemical reactions and pathways resulting in the formation of a pyrimidine-containing compound, i.e. any compound that contains pyrimidine or a formal derivative thereof.

Genes annotated directly (1):
- CAD (carbamoyl-phosphate synthetase 2, aspartate transcarbamylase, and dihydroorotase): involved in, IEA

Further genes annotated to more specific terms (35):
- CTPS2 (CTP synthase 2)
- NME7 (NME/NM23 family member 7)
- AK9 (adenylate kinase 9)
- CPS1 (carbamoyl-phosphate synthase 1)
- TK1 (thymidine kinase 1)
- NME5 (NME/NM23 family member 5)
- RRM1 (ribonucleotide reductase catalytic subunit M1)
- SHMT1 (serine hydroxymethyltransferase 1)
- NME8 (NME/NM23 family member 8)
- RRM2 (ribonucleotide reductase regulatory subunit M2)
- CDA (cytidine deaminase)
- UMPS (uridine monophosphate synthetase)
- UCKL1 (uridine-cytidine kinase 1 like 1)
- SLC25A19 (solute carrier family 25 member 19)
- CTPS1 (CTP synthase 1)
- UPP1 (uridine phosphorylase 1)
- NME6 (NME/NM23 nucleoside diphosphate kinase 6)
- SLC4A7 (solute carrier family 4 member 7)
- NME1 (NME/NM23 nucleoside diphosphate kinase 1)
- NME2 (NME/NM23 nucleoside diphosphate kinase 2)
- MTOR (mechanistic target of rapamycin)
- SLC19A2 (solute carrier family 19 member 2)
- DUT (deoxyuridine triphosphatase)
- TYMS (thymidylate synthetase)
- CMPK2 (cytidine/uridine monophosphate kinase 2)
- NME3 (NME/NM23 nucleoside diphosphate kinase 3)
- UCK2 (uridine-cytidine kinase 2)
- DHODH (dihydroorotate dehydrogenase (quinone))
- CDADC1 (cytidine and dCMP deaminase domain containing 1)
- LOC776992 (uridine-cytidine kinase-like 1-like)
- UCK1 (uridine-cytidine kinase 1)
- DTYMK (deoxythymidylate kinase)
- A0A8V0XCV0
- CMPK1 (cytidine/uridine monophosphate kinase 1)
- TPK1 (thiamin pyrophosphokinase 1)

Identifier: GO:0072528
Synonyms: pyrimidine and derivative biosynthetic process; pyrimidine-containing compound anabolism; pyrimidine-containing compound biosynthesis; pyrimidine-containing compound formation; pyrimidine-containing compound synthesis
Parent terms: is a biosynthetic process; is a pyrimidine-containing compound metabolic process
Child terms with annotated genes: pyrimidine nucleotide biosynthetic process (31); pyrimidine-containing compound salvage (8); pyrimidine nucleobase biosynthetic process (10); thiamine-containing compound biosynthetic process (3); pyrimidine nucleoside biosynthetic process (2)
